# peritoneum visceral mesothelium

Organism: Mus musculus
Source: Alliance of Genome Resources curated wild-type expression
Aspect: anatomical structure

Genes expressed here (2):
- Ltbp1 (latent transforming growth factor beta binding protein 1): (TS19, immunohistochemistry) PMID:9931372; (TS17, immunohistochemistry) PMID:9931372; 1 more
- Upk3b (uroplakin 3B): (TS15, RNA in situ) PMID:25389758; (TS17, RNA in situ) PMID:25389758

Further genes annotated to more specific terms (4):
Capn6, Fap, Muc16, Stmn2

Identifier: EMAPA:16592
Parent terms: is a visceral mesothelium; part of peritoneum
Child terms with annotated genes: greater sac visceral mesothelium (4)
